Organism: Rattus norvegicus
Source: Gene Ontology annotations
Aspect: biological process
Evidence codes: IBA biological aspect of ancestor; IEA electronic annotation; ISO sequence orthology; ISS sequence or structural similarity

Genes annotated directly (5):
- Ints11 (integrator complex subunit 11): involved in, ISS; ISO
- Ints9 (integrator complex subunit 9): involved in, IEA; ISO
- Ints8 (integrator complex subunit 8): involved in, IEA; IBA
- Usb1 (U6 snRNA biogenesis phosphodiesterase 1): involved in, ISS; IEA; ISO
- Toe1 (target of EGR1, exonuclease): involved in, IBA; IEA; ISO

Genes annotated directly: involved in, IBA (7):
Ints12, Ints5, Ints14, Ints6, Ints1, Ints7, Ints2

Further genes annotated to more specific terms (7):
Exosc2, Exosc3, Exosc4, Exosc6, Exosc8, Exosc9, Tut1

GO term: snRNA 3'-end processing
Any process involved in forming the mature 3' end of an snRNA molecule.
Identifier: GO:0034472
Synonyms: snRNA 3' end processing
Parent terms: is a snRNA processing; is a RNA 3'-end processing
Child terms with annotated genes: U1 snRNA 3'-end processing (2); U2 snRNA 3'-end processing (1); U4 snRNA 3'-end processing (6); U5 snRNA 3'-end processing (2); U6 snRNA 3'-end processing (2)
